Organism: Homo sapiens
Source: Harmonizome dataset DisGeNET Gene-Disease Associations
Set type: disease
Association: gene-disease associations curated from genetic association studies
Measurement: genetic association by data aggregation from genome-wide association and other genetic association studies

Genes (8):
- GAL (galanin and GMAP prepropeptide)
- TP53 (tumor protein p53)
- CD151 (CD151 molecule (Raph blood group))
- STAT3 (signal transducer and activator of transcription 3)
- PBX2 (PBX homeobox 2)
- LGALS1 (galectin 1)
- TGFBR1 (transforming growth factor beta receptor 1)
- CD44 (CD44 molecule (IN blood group))

Gene list: Gingival Squamous Cell Carcinoma
Link: https://www.disgenet.org/browser/0/1/0/C4330043
